# SOMATOSTATIN

Organism: Homo sapiens
Source: Probes & Drugs

Targets (11):
- ADRA1A (adrenoceptor alpha 1A): biochemical pActivity 5.13
- HRH2 (histamine receptor H2): biochemical pActivity 5.08
- HRH3 (histamine receptor H3): biochemical pActivity 4.92
- OPRD1 (opioid receptor delta 1): inhibitor; biochemical pActivity 5.7
- OPRM1 (opioid receptor mu 1): inhibitor; biochemical pActivity 8.22
- SLC6A2 (solute carrier family 6 member 2): biochemical pActivity 5.57
- SSTR1 (somatostatin receptor 1): agonist; biochemical pActivity 9.07; cellular pActivity 9.28
- SSTR2 (somatostatin receptor 2): agonist; biochemical pActivity 9.08; cellular pActivity 8.01; drug target
- SSTR3 (somatostatin receptor 3): agonist; biochemical pActivity 8.93; cellular pActivity 9.34
- SSTR4 (somatostatin receptor 4): agonist; biochemical pActivity 8.77; cellular pActivity 8.9
- SSTR5 (somatostatin receptor 5): agonist; biochemical pActivity 9.15; cellular pActivity 9.7
